GO term: pseudouridine synthase activity
Species: Escherichia coli K-12
Database: Gene Ontology annotations
Description: Catalysis of the reaction: a uridine in RNA = a pseudouridine in RNA. Conversion of uridine in an RNA molecule to pseudouridine by rotation of the C1'-N-1 glycosidic bond of uridine in RNA to a C1'-C5.
Identifier: GO:0009982
Parent terms: is a intramolecular transferase activity
Child terms with annotated genes: tRNA pseudouridine synthase activity (6); rRNA pseudouridine synthase activity (7)
Aspect: molecular function
Evidence codes: IBA biological aspect of ancestor; IDA direct assay; IEA electronic annotation; IMP mutant phenotype

Genes annotated directly (6):
- rluA (23S rRNA pseudouridine(746) and tRNA pseudouridine(32) synthase): enables, IMP PMID:10383384; IDA PMID:7493321; IEA; IBA
- rluB (23S rRNA pseudouridine(2605) synthase): enables, IEA
- rluE (23S rRNA pseudouridine(2457) synthase): enables, IMP PMID:11720289; IEA; IBA
- rluF (23S rRNA pseudouridine(2604) and tRNA(Tyr) pseudouridine(35) synthase): enables, IMP PMID:11720289; IDA PMID:27551044; IEA; IBA
- truA (tRNA pseudouridine(38-40) synthase): enables, IEA
- truC (tRNA pseudouridine(65) synthase): enables, IMP PMID:11720289; IEA; IBA

Genes annotated directly: enables, IEA; IBA (5):
rsuA, truD, rluD, rluC, truB
